Disease: peroxisome biogenesis disorder 1B
Species: Rattus norvegicus
Database: Rat Genome Database disease ontology annotations
Description: A peroxisome biogenesis disorder that is characterized by the overlapping phenotypes of neonatal adrenoleukodystrophy and infantile Refsum disease and that has material basis in homozygous or compound heterozygous mutation in the PEX1 gene on chromosome 7q21.
Identifier: DOID:0081240
Synonyms: PBD1B
Parent terms: is a autosomal recessive disease; is a peroxisomal biogenesis disorder
Evidence codes: ISO sequence orthology

Genes annotated directly (1):
- Pex1 (peroxisomal biogenesis factor 1): ISO from OMIM; ISO from ClinVar PMID:10447258
